Organism: Homo sapiens
Source: Harmonizome dataset GWASdb SNP-Disease Associations
Set type: disease
Association: gene-disease associations by manual GWAS curation
Measurement: genetic association by data aggregation from genome-wide association and other genetic association studies

Genes (170):
HLA-DRA, HLA-DQB1, TSBP1, INS, C6orf47, HLA-DQA1, NOTCH4, PRRC2A, BAG6, PPT2, HSPA1L, HLA-DQB2, VWA7, TNXB, TAP2, RNF5, HLA-DOB, HSPA1B, MICB, WHR1, C2, CFB, MSH5, SLC44A4, APOM,
BTNL2, DDX39B, IL2RA, SH2B3, RPS26, ERBB3, LY6G6C, GPANK1, IGF2, CLEC16A, NAA25, CTLA4, TCF19, HLA-DQA2, BRD2, CUX2, SKIC2, EHMT2, HCP5, C6orf15, MICA, CTSH, PTPN2, HLA-C, HLA-B,
IFIH1, FLOT1, HCG18, ABHD16A, LOC100287329, BLTP1, AGPAT1, GSDMB, RNF39, MUCL3, GPSM3, ABCF1, BACH2, GLIS3, FCRL3, SIRPG, SGF29, CD69, TAP1, PRKD2, POLR1H, LY6G5B, PSORS1C1, LMO7, TRIM31,
PSMB8, TYK2, MEG3, TRIM40, LY6G6E, AGER, LOC100294145, HCG23, PPP1R18, MUC21, CD226, VARS2, UBASH3A, TH, EFR3B, HCG9, SKAP2, HLA-DPA1, GAB3, HCG26, AFF3, POU5F1, COL1A2, IL10, LY6G5C,
BNC2, LTA, LST1, CLEC2D, SNORD48, PSORS1C3, HLA-DPB1, C1QTNF6, PRKCQ, ERBB4, PGM1, IL2, JAZF1-AS1, DNAH2, ZFP36L1, HECTD4, HPSE2, AQP4-AS1, CENPW, RNF10, LPAR3, MAGI3, ADAD1, TENM2, RASGRP1,
FSTL4, NRIP1, CFDP1, DNAH8, IL7R, CAPSL, EFCAB8, MAPK14, TNFRSF1B, GRIK2, AMZ1, PDE4A, CTSB, ZNF451, CNTN6, AGBL1, STAT4, HORMAD2, ME3, APLF, AP4B1, OPCML, ACOXL, TENM4, SAA2,
ZNF536, FLI1, FUT2, PLOD2, ADAMTS9, TULP4, TMEM170A, UBE2G1, THADA, NCALD, CDKN2B-AS1, MAD1L1, KANSL1, DNAJC25, DUSP16, VGLL4, SLC36A4, NDUFS1, ZPBP2, SLC36A1

Set: type 1 diabetes mellitus
A diabetes mellitus that results from the body's failure to produce insulin and has_material_basis_in autoimmune destruction of insulin-producing beta cells of the pancreas. (Human Disease Ontology, DOID_9744)
Link: http://jjwanglab.org/gwasdb/gwasdb2/gwasdb2/go_trait/DOID:9744
